Set: apoptotic DNA fragmentation
Species: Homo sapiens
Database: Harmonizome dataset GO Biological Process Annotations 2023
Description: The cleavage of DNA during apoptosis, which usually occurs in two stages: cleavage into fragments of about 50 kbp followed by cleavage between nucleosomes to yield 200 bp fragments. (Gene Ontology, GO_0006309)
Link: http://amigo.geneontology.org/amigo/term/GO_0006309
Set type: biological process
Association: gene-biological process associations from curated gene annotations
Measurement: association by literature curation

Genes (9):
- DICER1 (dicer 1, ribonuclease III)
- DFFB (DNA fragmentation factor subunit beta)
- CECR2 (CECR2 histone acetyl-lysine reader)
- FOXL2 (forkhead box L2)
- EXOG (exo/endonuclease G)
- DNASE2 (deoxyribonuclease 2, lysosomal)
- DNASE2B (deoxyribonuclease 2 beta)
- DNASE1L3 (deoxyribonuclease 1L3)
- ENDOG (endonuclease G)
